Organism: Drosophila melanogaster
Source: Gene Ontology annotations
Aspect: biological process
Evidence codes: IEA electronic annotation; IGI genetic interaction; IMP mutant phenotype

Genes annotated directly (6):
- Abl (Abl tyrosine kinase): involved in, IMP PMID:36476875
- Cip4 (Cdc42-interacting protein 4): involved in, IMP PMID:25413347
- Nost (Nostrin): involved in, IGI with Cip4 PMID:25413347
- Rac1 (Rac1): involved in, IMP PMID:17438281; IEA
- Rac2 (Rac2): involved in, IGI with Rac1 PMID:17438281; IEA
- Vav (Vav guanine nucleotide exchange factor): involved in, IMP PMID:25813543

Further genes annotated to more specific terms (1):
RhoGAP5A

GO term: regulation of adherens junction organization
Any process that modulates the frequency, rate or extent of adherens junction organization.
Identifier: GO:1903391
Synonyms: regulation of adherens junction assembly and maintenance; regulation of adherens junction organisation
Parent terms: is a regulation of cellular component organization
Regulates: regulates adherens junction organization
Child terms with annotated genes: negative regulation of adherens junction organization (1)
